Organism: Homo sapiens
Source: Probes & Drugs

Targets (7):
- AKT1 (AKT serine/threonine kinase 1): biochemical pActivity 8.22
- NLK (nemo like kinase): inhibitor; biochemical pActivity 5.7
- AKT2 (AKT serine/threonine kinase 2): biochemical pActivity 6.7
- GSK3B (glycogen synthase kinase 3 beta): cellular pActivity 5.57
- PKN3 (protein kinase N3): inhibitor; biochemical pActivity 6.25
- PRKX (protein kinase cAMP-dependent X-linked catalytic subunit): inhibitor; biochemical pActivity 6.12
- AKT3 (AKT serine/threonine kinase 3): inhibitor; biochemical pActivity 5.84

Compound: GSK1000163A
